Organism: Homo sapiens
Source: Enrichr library CellMarker 2024
Set type: marker genes of a cell type
Resource: http://bio-bigdata.hrbmu.edu.cn/CellMarker/

Genes (16):
- CD2 (CD2 molecule)
- CD28 (CD28 molecule)
- CD3D (CD3 delta subunit of T-cell receptor complex)
- CD3E (CD3 epsilon subunit of T-cell receptor complex)
- CD3G (CD3 gamma subunit of T-cell receptor complex)
- CD4 (CD4 molecule)
- CD5 (CD5 molecule)
- CD7 (CD7 molecule)
- CD8A (CD8 subunit alpha)
- CFD (complement factor D)
- FOXP3 (forkhead box P3)
- GZMK (granzyme K)
- IFIT1 (interferon induced protein with tetratricopeptide repeats 1)
- LAPTM5 (lysosomal protein transmembrane 5)
- PTPRC (protein tyrosine phosphatase receptor type C)
- VIM (vimentin)

Gene set: T Cell Breast Human
